substrate-dependent cell migration, cell extension
Sus scrofa, Gene Ontology annotations

The formation of a cell surface protrusion, such as a lamellipodium or filopodium, at the leading edge of a migrating cell.

Identifier: GO:0006930
Synonyms: substrate-bound cell migration, cell extension
Parent terms: is a plasma membrane bounded cell projection assembly; part of substrate-dependent cell migration
Aspect: biological process
Evidence codes: IEA electronic annotation; ISS sequence or structural similarity

Genes annotated directly (2):
- NTN1 (netrin 1): involved in, ISS
- P2RY12 (purinergic receptor P2Y12): involved in, IEA
